Rhodotorula toruloides: curated Gene Ontology annotations
Source: UniProt-GOA
Evidence codes: EXP inferred from experiment; IDA direct assay; ISS sequence or structural similarity

D-amino-acid oxidase activity (molecular function, GO:0003884)
- DAO1 (D-amino-acid oxidase): enables, IDA PMID:8100225; enables, EXP PMID:9383984; enables, EXP PMID:34174417

D-glutamate oxidase activity (molecular function, GO:0047821)
- DAO1: enables, EXP PMID:26132227

glycine oxidase activity (molecular function, GO:0043799)
- DAO1: enables, EXP PMID:19694805; enables, EXP PMID:12208501; enables, EXP PMID:8100225

phenylalanine ammonia-lyase activity (molecular function, GO:0045548)
- PAL (Phenylalanine/tyrosine ammonia-lyase): enables, EXP PMID:5102931

tyrosine ammonia-lyase activity (molecular function, GO:0052883)
- PAL: enables, EXP PMID:5102931

peroxisomal matrix (cellular component, GO:0005782)
- DAO1: located in, IDA PMID:1680680

peroxisome (cellular component, GO:0005777)
- DAO1: located in, ISS

nitrogen utilization (biological process, GO:0019740)
- DAO1: involved in, ISS

obsolete D-amino acid metabolic process (biological process, GO:0046416)
- DAO1: involved in, IDA PMID:8100225
